Organism: Homo sapiens
Source: ChEA3 tissue library, osteoblast
Content: genes co-expressed with the factor in samples of this tissue

Co-expressed genes (300):
EPPIN RP11-111M22.2 ZNF506 IKZF3 CEP43 ZNF891 PPP5D1P CFAP251 RPS6KA5 SRGAP3 SCIMP MYO15A SLC16A10 KLRD1 SLFN12L TCF23 OLA1P3 ZNF519 ZNF383 MYLK3 TOGARAM2 ZNF19 CCDC122 PTPN7 ZNF26
NIBAN3 ABHD12B LRMDA RP11-169L17.3 MCF2L2 NOPCHAP1 NUGGC AP4S1 ZNF835 GRAMD4P3 GAB2 USHBP1 HYKK CFAP221 SLC14A2 HNRNPA1P54 C12orf60 METTL8 LRTOMT CYB5R5 TMEM116 RNFT2 DLEU1 TPH2 ABHD1
TNFRSF9 IYD SLC3A1 ORC4 ZNF382 PTGR2 CHRNA7 MTURN LIN28A SIGLEC10 PRODH SACK1A CFAP107 SLC25A45 SLC11A1 ASB3 SLC35E3 CTC-281F24.3 SSTR2 CABP4 ANKLE1 ATXN3 PACRGL ITGAX MTO1
SIDT1 HCAR1 ARL17B SLC28A2 ZNF774 KIR3DX1 PNLIPRP1 CYP4F8 DSG3 CIMIP5 CCDC30 ZNF431 WDPCP FAM228B MACC1 MOGAT3 C2orf81 MROH7 DNAAF1 RPL21P122 ZNF101 CCDC90B HMGB1P39 ANKRD62 CFAP92
GBP4 VWA5B1 GPR82 ZBTB8B IGSF6 DPY19L2P2 RBM47 DUSP28 TVP23C PCBD2 AL645728.1 GSTO2 ZNF483 ZNF665 MEFV ZNF675 TCEANC2 RP11-849H4.2 NSG1 NPFFR1 XKR4 RP11-153M7.3 RP11-10O17.1 HLA-DQA1 TVP23A
POU2AF1 CASP16P SAG STK33 KLB MORN3 REDIC1 RPAP2 CYP1A2 IGHVII-30-43 LRG1 SFI1 SLC27A5 CACNG8 NECTIN4-AS1 IGHVII-20-3 AC007347.1 AGBL1 NDUFAF6 CCDC125 CDC20B AK9 PRSS27 HTN3 NWD1
SLC9A4 CEACAM22P IBA57 SSX2B LAIR1 TMEM45B RP11-2I17.1 FRK AL049794.1 MYO1F RP4-701O16.5 HLA-V LRRC69 SPATA21 SLC24A4 SH2D3A MGAT4C ZNF850 KCNJ6 NCMAP PYHIN1 RP11-308D16.2 AP005901.1 PRAM1 ACKR2
CMSS1 NET1 ATP9B TSLIG3C OPHN1 MAS1 H2BC26 ADIPOQ REL BNIP3P37 FAM153A FAM221A LCK FUT2 ADGRV1 NCKAP1L TMPRSS4 DRC8 SYP CCDC148 CDHR4 BTNL9 HINFP RAB11FIP4 KIAA2012
CLEC17A AC110926.4 ZC3H12D SPN UPB1 NME7 HAMP ALOX12P2 ZNF430 ADGRG2 RDH16 FAM135B CFAP54 AL023806.1 NUBPL KLC3 CTB-134H23.3 RP11-566K19.12 VSIG1 RP11-216M21.1 GUSBP3 RBM22P2 CYP4F11 KCNJ5 LRRC74B
MYT1L CACNA1F PKP4 ADGRF1 CA14 HELB TMEM40 AC007040.11 FAM74A4 C15orf40 CCR4 PINLYP HP MIPOL1 AC073065.3 AL354828.2 E2F3P2 DCX AKR1B15 CA5A SPACA6 ZIK1P1 GALR1 CFAP74 ARHGAP11B
LST1 UNC80 ZC3H11D GLIPR1L2 USP49 MTRFR ATP10B OPRD1 PCDH11Y ZBTB25 KIAA1328 CNDP1 YWHAQP5 MUC5B XKR9 RP11-358L22.2 FUT1 BNIP3P28 CYP4B1 ARL5C KCNB1 RP11-467J12.4 AC005086.2 NOS1 NDUFV3
CAPS2 TTYH1 APOL4 MTFMT KPNA5 MYH7B LY9 RHBG AC073657.1 IL12RB1 EPB41L4A RP11-814E24.1 PALM3 DUX4L19 ALDH1L1 ZNF554 SPATA31A7 TMEM212 CTB-159G17.3 GFI1B TMEM182 MKRN9P CREB3L3 RP11-362F19.2 ZNF713

Transcription factor: ZNF273 (zinc finger protein 273)
